Curated Gene Ontology annotations of one organism
Evidence codes: ISS sequence or structural similarity

extracellular region (cellular component, GO:0005576)
- Q074N0 (Genome polyprotein): located in, ISS

host cell cytoplasm (cellular component, GO:0030430)
- Q074N0: located in, ISS

host cell endoplasmic reticulum membrane (cellular component, GO:0044167)
- Q074N0: located in, ISS

host cell nucleus (cellular component, GO:0042025)
- Q074N0: located in, ISS

virion membrane (cellular component, GO:0055036)
- Q074N0: located in, ISS

Organism: Yellow fever virus isolate Ethiopia/Couma/1961
